Disease: congenital afibrinogenemia
Species: Rattus norvegicus
Database: Rat Genome Database disease ontology annotations
Description: A blood coagulation disease that is characterized by an impaired blood clotting resulting from a lack deficiency of a the fibrinogen protein (coagulation factor I).
Identifier: DOID:2236
Synonyms: afibrinogenemia; AFIBRINOGENEMIA, CONGENITAL; afibrinogenemias; Congenital Afibrinogenaemia; Congenital Afibrinogenaemias; Congenital Afibrinogenemias
Parent terms: is a autosomal recessive disease; is a physical disorder; is a hemorrhagic disease; is a Inherited Blood Coagulation Disease; is a Coagulation Protein Disorders
Child terms with annotated genes: Congenital Dysfibrinogenemia (3)
Evidence codes: ISO sequence orthology; ISS sequence or structural similarity

Genes annotated directly (5):
- Fgb (fibrinogen beta chain): ISO from CTD; ISO from OMIM; ISO from ClinVar PMID:10666208; 2 more
- Cfi (complement factor I): ISO from ClinVar PMID:15917334
- Fgg (fibrinogen gamma chain): ISO from CTD; ISO from OMIM; ISO from ClinVar PMID:10870810; 5 more
- Abcb11 (ATP binding cassette subfamily B member 11): ISO from CTD PMID:22120137
- Fga (fibrinogen alpha chain): ISO from OMIM; ISO from CTD PMID:10602365; ISO from ClinVar PMID:10602365; 3 more
